Organism: Homo sapiens
Source: Enrichr library Jensen DISEASES
Set type: genes associated with a disease
Resource: http://diseases.jensenlab.org/

Genes (10):
- WDR81 (WD repeat domain 81)
- TMC6 (transmembrane channel like 6)
- CD40LG (CD40 ligand)
- YLPM1 (YLP motif containing 1)
- HBE1 (hemoglobin subunit epsilon 1)
- BPIFB2 (BPI fold containing family B member 2)
- SUCO (SUN domain containing ossification factor)
- SPAG11A (sperm associated antigen 11A)
- HADHA (hydroxyacyl-CoA dehydrogenase trifunctional multienzyme complex subunit alpha)
- ASZ1 (ankyrin repeat, SAM and basic leucine zipper domain containing 1)

Gene set: Hepatitis E
